microRNA set: ARHGAP24
Species: Homo sapiens
Database: miEAA, NPInter mature

microRNAs (1):
- hsa-miR-369-3p
